# diacyl lipopeptide binding

Organism: Bos taurus
Source: Gene Ontology annotations
Aspect: molecular function
Evidence codes: IEA electronic annotation

Binding to a lipopeptide containing a nonprotein moiety consisting of two acyl groups.

Genes annotated directly (1):
- TLR6 (toll like receptor 6): enables, IEA

Identifier: GO:0042498
Synonyms: diacylated lipopeptide binding
Parent terms: is a lipopeptide binding
